ionic stress resistance: decreased (manganese(2+))
Saccharomyces cerevisiae S288C, Saccharomyces Genome Database phenotype annotations

Parent terms: is a ionic stress resistance: decreased

Genes whose perturbation gives this phenotype (1):
- VCX1 (Vcx1p): null, classical genetics PMID:8628289
